Organism: Homo sapiens
Source: Enrichr library Rare Diseases AutoRIF Gene Lists
Set type: genes associated with a disease
Resource: https://amp.pharm.mssm.edu/geneshot/

Genes (102):
ACE, AFM, AQP4, BAX, C2, C7, CA1, CA2, CAPN3, CASP3, CAST, CAV3, CBLIF, CCL2, CCN2, CD34, CD4, CD68, CFTR, CIC, COIL, CTRL, CYBB, DAG1, DAP,
DMD, DTNA, DYSF, ERG, FAS, FGF2, FKRP, G6PD, GAL, GAN, GK, HMOX1, HP, IKBKB, IL1RAPL1, ITGA7, KIT, KY, LAMA2, LTBP4, MAL, MARCO, MIP, MMP9, MOK,
MSC, MSTN, MTM1, MTOR, MYC, MYF5, MYOD1, MYOG, NGF, NOS1, NOS2, NR0B1, NUCLEOLIN, OTC, PAX3, PAX7, PGC, PGD, PIP, POLE, PPARGC1A, PRKN, PSD, PTGS2, RAN,
RELA, REN, RHO, RYR1, RYR2, RYR3, SACS, SGCA, SGCB, SGCD, SIRT1, SP1, SPP1, SRC, SRY, SSPN, STAR, TAT, TG, TGFB1, TNF, TPM3, TRPC1, TRPV2, TTN,
UTRN, XK

Gene set: Becker muscular dystrophy
